# NTN5

Organism: Homo sapiens
Source: miEAA, NPInter mature

microRNAs (4):
hsa-miR-1271-3p, hsa-miR-193b-3p, hsa-miR-760, hsa-miR-96-5p
